GO term: proteasome-activating activity
Species: Homo sapiens
Database: Gene Ontology annotations
Description: Catalysis of the reaction: ATP + H2O = ADP + phosphate, which promotes unfolding of protein substrates, and channel opening of the core proteasome.
Identifier: GO:0036402
Synonyms: ATPase involved in positive regulation of proteasomal protein catabolic process; proteasomal ATPase activity; proteasome-activating ATPase activity
Parent terms: is a polypeptide conformation or assembly isomerase activity; is a ATP-dependent activity
Aspect: molecular function
Evidence codes: IBA biological aspect of ancestor; IDA direct assay; ISS sequence or structural similarity; TAS traceable author statement

Genes annotated directly (6):
- PSMC1 (proteasome 26S subunit, ATPase 1): enables, IBA; ISS PMID:1429620
- PSMC2 (proteasome 26S subunit, ATPase 2): enables, IDA PMID:9295362; TAS PMID:9464850; IBA
- PSMC3 (proteasome 26S subunit, ATPase 3): enables, TAS PMID:9464850; IBA; ISS PMID:1429620
- PSMC4 (proteasome 26S subunit, ATPase 4): enables, IBA
- PSMC5 (proteasome 26S subunit, ATPase 5): enables, TAS PMID:9464850; IBA; ISS PMID:1429620
- PSMC6 (proteasome 26S subunit, ATPase 6): enables, TAS PMID:9464850; IBA
